# AT-076

Organism: Homo sapiens
Source: DGIdb

Targets (4):
- OPRM1 (opioid receptor mu 1): inhibitor; GuideToPharmacology
- OPRL1 (opioid related nociceptin receptor 1): inhibitor; GuideToPharmacology
- OPRD1 (opioid receptor delta 1): inhibitor; GuideToPharmacology
- OPRK1 (opioid receptor kappa 1): inhibitor; GuideToPharmacology
